Gene list: Eosinophilia
Species: Homo sapiens
Database: Harmonizome dataset CTD Gene-Disease Associations
Link: http://ctdbase.org/detail.go?type=disease&acc=MESH:D004802
Set type: disease
Association: gene-disease associations by manual literature curation
Measurement: association by literature curation

Genes (427):
IL5, SHARPIN, TNF, CYP3A4, IL6, IL1B, CCL2, CASP3, BCL2, CXCL8, ABCB1, IFNG, CAT, BAX, FOS, NOS2, IL10, PTGS2, RELA, NR3C1, VEGFA, IL4, ICAM1, JUN, MAPK1,
CYP1A2, SLC22A2, GSTP1, DDIT3, ABCC1, PARP1, MPO, ALB, ABCB11, TGFB1, CYP2C9, PTGS1, MAPK3, ABCC2, SOD2, NFKB1, ABCG2, SLC22A7, HMOX1, CXCL2, CDKN1A, CDKN1B, SOD1, VCAM1, PPARG,
IGF1, TP53, REN, SERPINE1, MMP2, EGR1, CASP8, AKT1, IL1A, F3, NQO1, EDN1, CASP9, COL1A1, CXCL10, AGT, CXCL1, CYP2B6, ABCC3, CLU, MMP9, CYP1A1, FAS, CCND1, SLC22A6,
IL2, ALDH1A1, NR1I2, S100A9, CYP2E1, S100A8, HSD11B2, TIMP1, BCL2L1, CYP2C19, STAT3, ASNS, MAPK14, ABCC4, NFKBIA, KCNH2, SLC22A8, TGFB2, BAK1, CCL5, POMC, TAC1, RB1, GSK3B, LEP,
GADD45A, UGT1A1, UGT2B17, BDNF, SLC22A1, TNFSF10, SELE, GSTM1, DHFR, EGFR, PCNA, NGF, GCLC, HMGCS1, MMP1, BIRC5, CYP2D6, STAT1, IL12B, SLC22A5, CSF2, FASLG, NFE2L2, IL13, HRH1,
HPGD, HMGB1, APP, CTNNB1, EIF4EBP1, MAOA, HIF1A, SPP1, EGF, CCL3, MAPK8, HSPA8, PDGFA, GCLM, PLAT, MMP3, PLA2G4A, MAOB, XIAP, CASP1, ADIPOQ, MYC, ST13, DUSP1, SLC6A4,
NOS3, APOA4, CYP3A5, ALOX5, POR, COL3A1, ME1, HDC, RHOB, CASP7, ABCC6, MMP13, CYP2C8, LOX, NR0B2, FN1, APOE, CES2, HSPA5, FGF2, SAT1, MCL1, UCHL1, TEX261, COL1A2,
TIMP3, STAR, FASN, UGT1A3, SCD, HSPA1A, GSTA1, SLC22A9, ADRB2, CYP3A7, ACTA2, BID, CYP1B1, CPSF6, UGT1A8, EDNRB, GPX3, NPY, GSTT1, CCNA2, PRL, MTHFD2, FSHB, NR1I3, SLC2A1,
TYMP, ACSL6, CDK2, TAGLN, CCND2, G6PD, TLR4, VIM, G6PC1, TPD52, TAT, IGF1R, CREB1, CEBPB, TIMP2, SREBF1, CTSD, CYCS, TNFRSF10B, ALDH2, INHBE, CYP19A1, TH, HTR2A, LPL,
NR3C2, BBC3, SLC22A11, NOS1, KNG1, LHB, BACE1, IGFBP3, BIRC2, UGT2B7, SLC6A3, COMT, CFLAR, CRH, IRS1, GSTM2, UGT1A10, UGT1A9, SOS1, KLF4, TXNRD1, EPHX1, SLCO2B1, PPARA, DRD1,
LSS, LEF1, MSMO1, ATF3, VCAN, LPIN1, CCNB1, EIF2S1, NUPR1, GBP1, CCL11, SULT1A1, GDF15, H2AX, BAD, CBR1, PRLR, UGT1A4, HGF, XDH, NPPA, MAPT, GATA4, CPT1A, UGT1A6,
BMP4, HRAS, CDK7, CDK1, NAT2, CD14, AHR, HLA-B, TUBB3, TUBB, DDIT4, TJP1, HNMT, STAT5B, SLC22A12, DCAF8, CD83, UCP1, PRKCD, CDK4, PRKACB, SLC18A2, CALR, PLCG1, CYP8B1,
CDH1, EPX, TK2, HSPB1, PIGA, GOT2, EIF4A1, TDO2, GLUL, PRKCE, CASP6, EPO, CEBPA, CCNE1, PHGDH, THBS1, TUBA4A, CAMK2A, APEX1, ARNT, MT2A, CX3CL1, CDKN2C, PSAT1, CCL4,
SNAP25, DCN, BIRC3, ABCA1, CXCL9, CCNG1, FABP1, LDLR, DEPP1, GSTA2, BCL2L11, AR, DNAJA1, ACSL1, GRIA2, TNFRSF1A, DRD2, VLDLR, ITGAM, KRT8, UNG, CCND3, BDKRB1, CRP, MAP2K1,
DIABLO, S100A4, IL3, HNF4A, DBH, CREM, UGT2A1, FOXO1, PLIN2, IL2RA, NR2F2, CYP11A1, ACHE, ATF2, NDUFA5, ADCY6, ERP29, NAT1, PDGFRA, MGP, SGK1, TASOR, SREBF2, COL6A3, GSR,
SLC10A1, LGALS1, ENO1, GPX1, PAK2, IL12A, ADIPOR2, CEACAM1, AKR1C2, TRIB3, IL15, LCN2, TFRC, TANK, INSR, FMO1, ID2, GCH1, UBA52, CD151, HLA-A, C3, POU5F1, SLC6A2, HMGCS2,
PGD, CD44, CTH, ABCB4, NREP, GLS2, RBL2, UCP2, MDM2, AKR1C3, AVP, NFE2L1, IRF1, SLC3A2, PON2, FBN1, AIFM1, CAVIN3, GART, AKR1C1, CHAC1, VWF, UBC, ESR1, RUNX3,
AK3, MAP2K5
